# Idiopathic Myoclonic Epilepsy

Organism: Homo sapiens
Source: DisGeNET, curated associations
Class: Disease or Syndrome

Associated genes (8):
- PMP22 (peripheral myelin protein 22): score 0.30; CTD; 1 papers
- POMC (proopiomelanocortin): score 0.30; CTD; 1 papers
- SCN1A (sodium voltage-gated channel alpha subunit 1): score 0.30; CTD; 1 papers
- SCN9A (sodium voltage-gated channel alpha subunit 9): score 0.30; CTD; 0 papers
- STXBP1 (syntaxin binding protein 1): score 0.30; CTD; 1 papers
- RAPGEF2 (Rap guanine nucleotide exchange factor 2): score 0.30; CTD; 1 papers
- TNRC6A (trinucleotide repeat containing adaptor 6A): score 0.30; CTD; 1 papers
- SAMD12 (sterile alpha motif domain containing 12): score 0.30; CTD; 1 papers

UMLS: C0338478
